spondylocostal dysostosis 3
Xenopus laevis, Alliance of Genome Resources disease annotations

A spondylocostal dysostosis that has material basis in homozygous or compound heterozygous mutation in the LFNG gene on chromosome 7p22.3.

Identifier: DOID:0112361
Synonyms: SCDO3; spondylocostal dysostosis 3, autosomal recessive
Parent terms: is a Spondylocostal Dysostosis, Autosomal Recessive
Evidence codes: IEA electronic annotation

Associated genes (2):
- lfng.S (LFNG O-fucosylpeptide 3-beta-N-acetylglucosaminyltransferase S homeolog): implicated via orthology, IEA based on LFNG (Hsa)
- lfng.L (LFNG O-fucosylpeptide 3-beta-N-acetylglucosaminyltransferase L homeolog): implicated via orthology, IEA based on LFNG (Hsa)
